Organism: Danio rerio
Source: ZFIN single-gene phenotypes, by affected structure or process
Aspect: biological process

Genes whose perturbation gives this phenotype (3):
- celf1 (cugbp, Elav-like family member 1): (process quality) ha01Tg + MO1-celf1 + MO2-celf1 ZDB-PUB-130906-3
- ezh2 (enhancer of zeste 2 polycomb repressive complex 2 subunit): (process quality) ezh2<hu5670/hu5670> ZDB-PUB-160506-10
- gpr161b (G protein-coupled receptor 161b): (disrupted) WT + MO1-gpr161b ZDB-PUB-080902-26

Phenotype: embryonic digestive tract morphogenesis
The process in which the anatomical structures of the digestive tract are generated and organized during embryonic development. The digestive tract is the anatomical structure through which food passes and is processed.
Identifier: GO:0048557
Parent terms: is a embryonic organ morphogenesis; part of digestive tract morphogenesis; part of embryonic digestive tract development
